Organism: Homo sapiens
Source: miEAA, GO Annotations indirect mature

microRNAs (47):
hsa-miR-346 hsa-miR-410-5p hsa-miR-6720-5p hsa-miR-656-3p hsa-miR-4802-3p hsa-miR-320a-3p hsa-miR-25-3p hsa-let-7f-1-3p hsa-miR-6778-3p hsa-miR-4781-3p hsa-let-7b-5p hsa-let-7b-3p hsa-miR-6512-3p hsa-miR-6756-3p hsa-miR-6791-3p hsa-miR-484 hsa-miR-381-3p hsa-miR-5699-5p hsa-miR-10b-5p hsa-miR-766-3p hsa-miR-6856-3p hsa-miR-24-2-5p hsa-miR-6836-3p hsa-miR-32-5p hsa-miR-3943
hsa-miR-24-1-5p hsa-miR-6829-3p hsa-miR-3529-3p hsa-miR-7856-5p hsa-miR-6849-3p hsa-miR-4666a-3p hsa-miR-361-3p hsa-miR-190a-3p hsa-miR-30b-5p hsa-miR-496 hsa-miR-494-5p hsa-miR-98-3p hsa-miR-300 hsa-miR-19a-3p hsa-let-7a-3p hsa-miR-92b-3p hsa-miR-5001-3p hsa-let-7a-5p hsa-miR-3127-3p hsa-miR-4323 hsa-miR-323b-5p hsa-miR-96-5p

microRNA set: protein-arginine omega-N symmetric methyltransferase activity (GO:0035243)
